Organism: Homo sapiens
Source: Harmonizome dataset DGIdb Drug Targets 2026
Set type: drug
Association: protein-drug associations by data aggregation and curation
Measurement: association by data aggregation

Genes (1):
PDE5A

Gene list: ICARIIN
A member of the class of flavonols that is kaempferol which is substituted at position 8 by a 3-methylbut-2-en-1-yl group and in which the hydroxy groups at positions 3, 4', and 7 have been converted to the corresponding 6-deoxy-alpha-L-mannopyranoside, methyl ether, and beta-D-glucopyranoside, respectively. A phoshphodiesterase-5 inhibitor, it is obtained from several species of plants in the genus Epimedium and is thought to be the main active ingredient of the Chinese herbal medicine Herba Epimedii (yinyanghuo). (Chemical Entities of Biological Interest Ontology, CHEBI_78420)
Link: https://dgidb.org/results?searchType=drug&searchTerms=ICARIIN
